positive regulation of receptor-mediated endocytosis involved in cholesterol transport
Sus scrofa, Gene Ontology annotations

Any process that activates or increases the frequency, rate or extent of receptor-mediated endocytosis involved in cholesterol transport.

Identifier: GO:1905602
Synonyms: up regulation of receptor-mediated endocytosis involved in cholesterol transport; up-regulation of receptor-mediated endocytosis involved in cholesterol transport; upregulation of receptor-mediated endocytosis involved in cholesterol transport
Parent terms: is a positive regulation of intracellular cholesterol transport; is a positive regulation of receptor-mediated endocytosis
Regulates: positively regulates receptor-mediated endocytosis involved in cholesterol transport
Aspect: biological process
Evidence codes: IEA electronic annotation

Genes annotated directly (1):
- LDLRAP1 (low density lipoprotein receptor adaptor protein 1): involved in, IEA
